Organism: Homo sapiens
Source: KEA3, The Kinase Library library
Content: substrates predicted from peptide-array kinase motifs

Predicted substrates (772):
ABCB6, ABCF3, ACIN1, ACLY, ACOT7, ACTA1, ACTA2, ACTB, ACTC1, ACTG1, ACTG2, ADAM22, ADAR, ADD2, ADNP, AFAP1, AFDN, AFF1, AGL, AHNAK, AHNAK2, AJUBA, AKAP1, AKAP12, AKAP13,
AKAP17A, ANK3, ANKIB1, ANLN, ANO6, ANXA2, APOBEC3B, APOL1, APP, ARAF, ARHGAP19, ARHGAP25, ARHGAP4, ARHGEF12, ARHGEF37, ARHGEF40, ARMCX3, ARPC5, ARPP19, ATAD2, ATAD2B, ATF6B, ATF7IP, ATP1A1, ATP2B1,
ATP5PF, ATP7A, ATRIP, ATRX, ATXN1, ATXN1L, BAIAP2, BASP1, BBLN, BCKDK, BCOR, BID, BIN2, BLTP3A, BLTP3B, BLVRA, BMAL1, BPTF, BRD1, BRD4, BRD9, BRPF3, C1QBP, C2CD2L, CA13,
CA2, CACNA1H, CAD, CALD1, CAMSAP1, CAMSAP2, CAND2, CAPN1, CARMIL1, CASC3, CAVIN1, CBFA2T3, CBL, CBX4, CC2D2B, CCAR2, CCDC138, CCDC88A, CCND1, CCR5, CCT6A, CCT6B, CD247, CDC34, CDC42BPA,
CDH1, CDK13, CDK17, CDK5RAP2, CDV3, CDYL2, CEBPZ, CENPF, CEP131, CEP152, CEP164, CEP170, CEP170B, CEP41, CEP89, CHD2, CHD3, CHD4, CHD7, CHD9, CHM, CHRM1, CIC, CKB, CLASP1,
CLDN7, CLIP1, CLK3, CLSPN, CNOT12, CNOT3, CNPY2, COMT, COPA, COPS5, CORO7, CPS1, CRIP2, CRMP1, CTDSPL2, CTIF, CTNND1, CTR9, CUX1, CYBRD1, DAB2, DAB2IP, DAPP1, DBF4, DCAF15,
DCLK2, DDX21, DDX24, DDX27, DDX3X, DDX3Y, DDX59, DHX16, DHX57, DHX9, DIABLO, DLG5, DLGAP4, DNAJB12, DNAJC11, DNTTIP2, DOCK5, DOCK6, DOK2, DPY30, DPYSL2, DPYSL3, DSP, DTL, DTNA,
DUSP1, DUSP4, DVL3, EEF1A1, EEF1A2, EEF1AKMT2, EEF2K, EFHD2, EFR3B, EGFR, EGLN2, EHD2, EHD3, EHD4, EI24, EIF1AX, EIF1AY, EIF2A, EIF4B, EIF4G1, ELF1, EP400, EPB41L1, EPS8, ERC1,
ERCC6, ERCC6L, ERICH1, ERICH5, ESRRG, ETV1, EVL, EXOSC3, EYA4, EZH2, FAM120A, FAM8A1, FANCB, FANCD2, FANCI, FARP1, FBL, FBRSL1, FBXL20, FCMR, FER, FERMT3, FGA, FGD6, FIP1L1,
FKBP4, FLNA, FLNB, FLOT1, FOXC2, FOXO1, FOXO3, FOXO4, FRS2, FTSJ3, FUS, GCOM1, GFAP, GIT1, GIT2, GJA1, GNA15, GNAI2, GNB5, GOLGA3, GOLM1, GOLM2, GORASP2, GPAM, GPATCH4,
GPI, GPRIN1, GPRIN3, GRK4, GSE1, GTF2IRD1, GTF3C1, GTSE1, H2BC10, H2BC12, H2BC12L, H2BC13, H2BC14, H2BC15, H2BC18, H2BC21, H2BC26, H2BC4, H2BC5, H2BC6, H2BC7, H2BC8, H2BC9, HAUS6, HBB,
HCFC1, HCN1, HCN2, HDDC2, HDGF, HDGFL2, HID1, HMGB1, HMGCR, HMGN1, HNRNPA2B1, HNRNPK, HNRNPL, HSF4, HSH2D, HSPB6, HTATSF1, HTR7, ICE1, IFNGR1, IKZF1, IL17RA, ILF3, INCENP, INF2,
INSIG1, IPMK, IRF2BP2, IRF2BPL, IRS1, IRS2, ISLR2, ITGB3, ITPKB, JADE2, JMJD1C, JPT2, JUNB, KAT2B, KBTBD11, KCNH1, KDM2B, KDM5C, KDM7A, KHNYN, KIAA1328, KIAA1671, KIF1A, KIF1B, KIF24,
KMT2A, KMT2D, KNL1, KPNA2, KRI1, KRT18, KRT19, LAP3, LARP4, LARP4B, LAS1L, LAT, LBR, LGALS3, LGMN, LHX1, LIMA1, LIMD1, LMCD1, LMF2, LMNA, LRBA, LRRFIP1, LSR, LTA4H,
LTB4R, LTBP1, LUZP1, LYSMD2, LYST, LZTS1, MACF1, MADD, MAFB, MAGED2, MAML1, MAP1B, MAP2K1, MAP3K3, MAP4, MAP6, MAP7D1, MAPT, MARCKS, MARK1, MARK3, MAST1, MCAM, MCC, MCF2L,
MDC1, MEAF6, MECP2, METTL6, MIA3, MICALL1, MIER2, MIGA2, MINK1, MIS18BP1, MKI67, MLLT1, MPHOSPH8, MPND, MPP1, MPRIP, MRTFA, MS4A2, MSN, MTA2, MTCL2, MTSS1, MTSS2, MYCT1, MYH11,
MYH6, MYH7, MYH9, MYL2, MYO18A, MYO1F, MYO5C, MYPN, MYRIP, NACC1, NADK, NASP, NBEAL2, NCAPD3, NCAPH2, NCOR1, NCOR2, NDE1, NEB, NEFH, NEFL, NES, NEXN, NHERF1, NHERF2,
NKD1, NKRF, NKTR, NKX2-2, NKX6-3, NLN, NMT1, NOP2, NOP58, NOS1AP, NOSIP, NPEPPS, NR1I2, NRCAM, NSD3, NSFL1C, NSUN2, NUCLEOLIN, NUDC, NUMA1, NUP107, NUP205, NUP42, OBSCN, OGFR,
OSBPL10, OSBPL11, OSBPL3, OSBPL8, OTUD4, P4HB, PACS2, PALB2, PALM2AKAP2, PATJ, PBRM1, PBX2, PCLAF, PDE4D, PDGFRA, PDS5A, PDXDC1, PDZD8, PDZK1, PEAK1, PEBP1, PECAM1, PELP1, PGRMC2, PHF2,
PHF3, PHF6, PHOX2A, PIMREG, PKIB, PKM, PKP3, PKP4, PLA2G4A, PLEC, PLEKHA5, PLEKHA6, PLEKHG3, PLEKHH1, PLEKHM3, PLK1, PMF1, PMF1-BGLAP, POLR2M, POLR3E, POP1, POU3F2, PPARA, PPARG, PPIA,
PPM1G, PPP1R16A, PPP6R3, PRAF2, PRDM2, PREX1, PRKAA1, PRKACA, PRKD2, PRKDC, PRMT1, PROSER1, PRPF38A, PRR15L, PRRC2B, PSAT1, PSIP1, PSMA1, PSME4, PTPN1, PTPN14, PTPN22, PTPN7, PTPRU, PUM2,
PWWP2A, PXK, RAB10, RAB11FIP1, RABGEF1, RAN, RANBP1, RANBP2, RANBP3, RAPGEF3, RAPGEF6, RASAL3, RASGRP2, RBBP6, RBM19, RBM28, RBM39, RBM8A, RBMY1A1, RBMY1B, RBMY1C, RBMY1D, RBMY1E, RBMY1F, RBMY1J,
RCC2, RD3, RECQL5, RELB, RERE, RETREG2, RGS14, RHBDF2, RIF1, RIOK2, RIPK4, RMDN3, RNF19A, RPL13A, RPL24, RPRD2, RPS6KA5, RPS6KC1, RRBP1, RREB1, RRP1, RRP1B, RRP8, RSF1, RTEL1,
RUBCN, RYBP, S1PR4, SACK1H, SAFB, SAFB2, SART1, SCAF1, SCAND1, SCRIB, SCYL1, SDCBP, SDF4, SEC22B, SEMA4C, SEMA4D, SEPTIN10, SERBP1, SERPINH1, SETD2, SETX, SF1, SF3B2, SFN, SFSWAP,
SGIP1, SH3PXD2A, SHROOM2, SHROOM3, SIRT1, SIRT6, SKP2, SLC20A2, SLC7A8, SMARCA4, SMG1, SMG9, SMIM24, SNCA, SNTB1, SNX3, SON, SORBS1, SORBS2, SOX13, SOX15, SOX5, SOX9, SPAG9, SPAST,
SPATA13, SPDL1, SPHK2, SPIRE2, SPRY4, SPTAN1, SPTBN1, SRCIN1, SREK1, SRGAP2, SRRM2, SRRM3, SRSF11, SRSF7, SSH1, STAG1, STARD3NL, STON2, STX12, SUGP2, SUPT16H, SYAP1, SYNC, SYNM, SYNPO,
SYNPO2, SYTL4, TACC1, TACC2, TAF15, TAF6, TBX2, TCEAL4, TCF20, TCF3, TCOF1, TCP1, TEAD1, TECPR2, TENT4A, TESK1, TET3, TFAM, TFAP2A, TFRC, TGIF2, THRAP3, TICRR, TJP1, TJP3,
TLE7, TLN1, TMCC2, TMCO1, TMEM108, TMEM131, TMEM132B, TMEM154, TMEM176B, TMEM238, TMEM38B, TMEM63A, TMF1, TMX4, TNFRSF18, TNIK, TNIP1, TNRC6A, TNRC6B, TNS1, TNS2, TNS3, TOMM70, TOR1AIP2, TP53BP1,
TPX2, TRAF3, TRIM2, TRIM29, TRIM3, TRIM9, TRIP12, TRIR, TSC22D4, TTBK1, TTBK2, TTC14, TTC7A, TTN, TUT7, TWIST1, TXNDC17, UBE2O, UGP2, UNK, UPF1, UPK3BL1, UQCRC1, USP1, USP32,
USP34, USP39, UTRN, UVRAG, VAMP8, VIM, VPS37D, VTA1, WARS1, WDR13, WDR44, WIPF3, WIZ, WNK1, WNK3, WNK4, WWC1, XAB2, XRCC5, YAF2, YAP1, YLPM1, ZBTB2, ZBTB21, ZBTB24,
ZBTB44, ZC3H18, ZCCHC17, ZDBF2, ZDHHC5, ZEB1, ZFHX3, ZFP36, ZFPM1, ZNF106, ZNF202, ZNF219, ZNF239, ZNF335, ZNF516, ZNF608, ZNF652, ZNF668, ZNF768, ZNF784, ZNF830, ZNF839

Kinase: CK1E
